Organism: Mus musculus
Source: Mouse Genome Informatics, Mammalian Phenotype annotations of single-gene genotypes
Further genes annotated only to more specific terms: 966

Genes whose perturbation gives this phenotype (123):
- Src (src proto-oncogene, non-receptor tyrosine kinase): Src<tm1Sor>/Src<tm1Sor> PMID:1997203
- Kcne3 (potassium voltage-gated channel, Isk-related subfamily, gene 3): Kcne3<tm1Gwab>/Kcne3<tm1Gwab> PMID:24225147
- Gadd45a (growth arrest and DNA-damage-inducible 45 alpha): Gadd45a<tm1Ajf>/Gadd45a<tm1Ajf> PMID:11970874
- Fgr (FGR proto-oncogene, Src family tyrosine kinase): Fgr<Mhdaali18>/Fgr<+> PMID:16964445
- Lpo (lactoperoxidase): Lpo<em1Zlu>/Lpo<em1Zlu> PMID:34127712
- Zfp14 (zinc finger protein 14): Zfp14<tm1Xch>/Zfp14<tm1Xch> PMID:36349645; Zfp14<tm1Xch>/Zfp14<+> PMID:36349645
- Gpr101 (G protein-coupled receptor 101): Gpr101<em7036Tac>/Y
- Pdcd1 (programmed cell death 1): Pdcd1<tm1Hon>/Pdcd1<tm1Hon> PMID:25964334
- Bcl2l11 (BCL2 like 11): Bcl2l11<tm1.1Ast>/Bcl2l11<tm1.1Ast> PMID:10576740
- Dusp22 (dual specificity phosphatase 22): Dusp22<tm1Tht>/Dusp22<tm1Tht> PMID:24714587
- Adtrp (androgen dependent TFPI regulating protein): Adtrp<tm1.1Clu>/Adtrp<tm1.1Clu> PMID:30571485
- Foxp3 (forkhead box P3): Foxp3<sf>/Y PMID:2053595
- Abraxas2 (BRISC complex subunit): Abraxas2<tm1.2Bwng>/Abraxas2<tm1.2Bwng> PMID:28860160
- 5730403I07Rik (RIKEN cDNA 5730403I07 gene): 5730403I07Rik<em8Gpt>/5730403I07Rik<em8Gpt> PMID:36038289
- Gnai2 (G protein subunit alpha i2): Gnai2<tm1Lbi>/Gnai2<tm1Lbi> PMID:8613481
- Ctsl (cathepsin L): Ctsl<nkt>/Ctsl<nkt> PMID:10199917
- Hmox1 (heme oxygenase 1): Hmox1<tm1.2Gkl>/Hmox1<tm1.2Gkl> PMID:19398754
- Ptpn22 (protein tyrosine phosphatase, non-receptor type 22 (lymphoid)): Ptpn22<tm1.1Draw>/Ptpn22<tm1.1Draw> PMID:23619366
- Lilrb4a (leukocyte immunoglobulin-like receptor, subfamily B, member 4A): Lilrb4a<tm1Eol>/Lilrb4a<tm1Eol> PMID:17761953
- Trex1 (three prime repair exonuclease 1): Trex1<tm1Tld>/Trex1<tm1Tld> PMID:22284419; Trex1<tm1.1Fwpe>/Trex1<tm1.1Fwpe> PMID:25848017; Trex1<tm1Tld>/Trex1<tm1Tld> PMID:27496731
- Ackr1 (atypical chemokine receptor 1): Ackr1<tm1Scp>/Ackr1<tm1Scp> PMID:10961863
- Ptpn2 (protein tyrosine phosphatase, non-receptor type 2): Ptpn2<tm1Mtr>/Ptpn2<tm1Mtr> PMID:14726372
- Tnfrsf1b (tumor necrosis factor receptor superfamily, member 1b): Tnfrsf1b<tm1Imx>/Tnfrsf1b<tm1Imx> PMID:9551933
- Pip4k2c (phosphatidylinositol-5-phosphate 4-kinase, type II, gamma): Pip4k2c<tm1b(KOMP)Wtsi>/Pip4k2c<tm1b(KOMP)Wtsi> PMID:27313209
- Hpgds (hematopoietic prostaglandin D synthase): Hpgds<tm1Urad>/Hpgds<tm1Urad> PMID:16547141
- Sdc1 (syndecan 1): Sdc1<tm1Cma>/Sdc1<tm1Cma> PMID:12414997
- Nr1h3 (nuclear receptor subfamily 1, group H, member 3): Nr1h3<tm1Djm>/Nr1h3<tm1Djm> PMID:19325005
- Spata2 (spermatogenesis associated 2): Spata2<tm1(KOMP)Vlcg>/Spata2<tm1(KOMP)Vlcg> PMID:28701375
- Plau (plasminogen activator, urokinase): Plau<tm1Mlg>/Plau<tm1Mlg> PMID:20466854
- Top3b (topoisomerase (DNA) III beta): Top3b<tm1Jcw>/Top3b<tm1Jcw> PMID:11331780
- Raph1 (Ras association (RalGDS/AF-6) and pleckstrin homology domains 1): Raph1<tm1.2Fbg>/Raph1<tm1.2Fbg> PMID:27045955
- Grem2 (gremlin 2, DAN family BMP antagonist): Grem2<tm1Akh>/Grem2<tm1Akh> PMID:27283840
- Marco (macrophage receptor with collagenous structure): Marco<tm1Ktry>/Marco<tm1Ktry> PMID:15263032
- Traf3ip2 (TRAF3 interacting protein 2): Traf3ip2<tm1.1Lix>/Traf3ip2<tm1.1Lix> PMID:15485634; Traf3ip2<tm1.1Lix>/Traf3ip2<tm1.1Lix> PMID:18624351
- Foxo3 (forkhead box O3): Foxo3<Gt(XAO26)Byg>/Foxo3<Gt(XAO26)Byg> PMID:15308101
- Nlrp12 (NLR family, pyrin domain containing 12): Nlrp12<tm1Tdk>/Nlrp12<tm1Tdk> PMID:22094258
- Vsir (V-set immunoregulatory receptor): Vsir<tm1Lex>/Vsir<tm1Lex> PMID:25964334
- Arih2 (ariadne RBR E3 ubiquitin protein ligase 2): Arih2<tm1Mak>/Arih2<tm1Mak> PMID:23179078
- Sh3bp2 (SH3-domain binding protein 2): Sh3bp2<tm1Bjro>/Sh3bp2<tm1Bjro> PMID:17218256; Sh3bp2<tm1.1Ics>/Sh3bp2<tm1.1Ics> PMID:25705883
- Relb (Relb proto-oncogene, NFKB subunit): Relb<Tg(H2-K1/GH1)106Bri>/Relb<Tg(H2-K1/GH1)106Bri> PMID:1443055; Relb<Tg(H2-K1/GH1)106Bri>/Relb<Tg(H2-K1/GH1)106Bri> PMID:12810685
- Acvr1 (activin A receptor, type 1): Acvr1<tm1Emsh>/Acvr1<+> PMID:22508565
- Mtss1 (MTSS I-BAR domain containing 1): Mtss1<Gt(CSC156)Byg>/Mtss1<Gt(CSC156)Byg> PMID:22081072
- Lat (linker for activation of T cells): Lat<tm1.1Mal>/Lat<tm1.1Mal> PMID:29902238
- Cr1l (complement C3b/C4b receptor 1 like): Cr1l<tm1Hmo>/Cr1l<tm1Hmo> PMID:10642554
- Fcgr2b (Fc receptor, IgG, low affinity IIb): Fcgr2b<tm1Ttk>/Fcgr2b<tm1Ttk> PMID:10981970
- Nlrp1a (NLR family, pyrin domain containing 1A): Nlrp1a<Neut1>/Nlrp1a<+> PMID:23219391; Nlrp1a<Neut1>/Nlrp1a<Neut1> PMID:23219391
- Smad3 (SMAD family member 3): Smad3<tm1Cxd>/Smad3<tm1Cxd> PMID:10064594; Smad3<tm1Par>/Smad3<tm1Par> PMID:16424015
- Cd209a (CD209a antigen): Cd209a<tm1.1Cfg>/Cd209a<tm1.1Cfg> PMID:23118208
- Prap1 (proline-rich acidic protein 1): Prap1<tm1Lex>/Prap1<tm1Lex> PMID:32629119
- Cpb2 (carboxypeptidase B2): Cpb2<tm1Nok>/Cpb2<tm1Nok> PMID:15383602
- Plaur (plasminogen activator, urokinase receptor): Plaur<tm1Jld>/Plaur<tm1Jld> PMID:20466854
- Map3k14 (mitogen-activated protein kinase kinase kinase 14): Map3k14<aly>/Map3k14<aly> PMID:9010048
- Ackr2 (atypical chemokine receptor 2): Ackr2<tm1Gjg>/Ackr2<tm1Gjg> PMID:15789340
- Efs (embryonal Fyn-associated substrate): Efs<tm1Kale>/Efs<tm1Kale> PMID:16314525; Efs<tm1Kale>/Efs<+> PMID:16314525
- Yod1 (YOD1 deubiquitinase): Yod1<em1Smoc>/Yod1<em1Smoc> PMID:38789414
- Tom1l2 (target of myb1-like 2 (chicken)): Tom1l2<Gt(XG909)Byg>/Tom1l2<Gt(XG909)Byg> PMID:18343975
- Nbeal2 (neurobeachin-like 2): Nbeal2<tm1a(EUCOMM)Wtsi>/Nbeal2<tm1a(EUCOMM)Wtsi> PMID:25258341
- Il1r2 (interleukin 1 receptor, type II): Il1r2<tm1.2Mchc>/Il1r2<tm1.2Mchc> PMID:38329807
- Xcl1 (chemokine (C motif) ligand 1): Xcl1<tm1.1Dnax>/Xcl1<tm1.1Dnax> PMID:21300913
- Hspb1 (heat shock protein family B (small) member 1): Hspb1<tm1.1Jdn>/Hspb1<tm1.1Jdn> PMID:24143227
- Gpx1 (glutathione peroxidase 1): Gpx1<tm1Kola>/Gpx1<tm1Kola> PMID:12429206
- Mst1r (macrophage stimulating 1 receptor (c-met-related tyrosine kinase)): Mst1r<tm1Ber>/Mst1r<tm1Ber> PMID:9680329
- Ahr (aryl-hydrocarbon receptor): Ahr<tm1Gonz>/Ahr<tm1Gonz> PMID:7732381; Ahr<b-1>/Ahr<b-1> PMID:4750810
- Rela (Rela proto-oncogene, NFKB subunit): Rela<tm2.1Gho>/Rela<tm2.1Gho> PMID:20713516
- Mc3r (melanocortin 3 receptor): Mc3r<tm1Butl>/Mc3r<tm1Butl> PMID:21984834
- Lrig2 (leucine-rich repeats and immunoglobulin-like domains 2): Lrig2<tm1.1Hhed>/Lrig2<tm1.1Hhed> PMID:24023893
- Socs1 (suppressor of cytokine signaling 1): Socs1<tm1Wehi>/Socs1<tm1Wehi> PMID:11606785; Socs1<tm2Wehi>/Socs1<tm2Wehi> PMID:11606785
- Il2 (interleukin 2): Il2<tm1Hor>/Il2<tm1Hor> PMID:7489743
- Gpr132 (G protein-coupled receptor 132): Gpr132<tm1Witt>/Gpr132<tm1Witt> PMID:11371358
- Ndfip1 (Nedd4 family interacting protein 1): Ndfip1<Gt(RRD002)Byg>/Ndfip1<Gt(RRD002)Byg> PMID:17137798
- Cebpe (CCAAT/enhancer binding protein epsilon): Cebpe<tm1Kgx>/Cebpe<tm1Kgx> PMID:9371821
- Clec12a (C-type lectin domain family 12, member a): Clec12a<tm1Jrld>/Clec12a<tm1Jrld> PMID:24631154
- Ppia (peptidylprolyl isomerase A): Ppia<tm1Lubn>/Ppia<tm1Lubn> PMID:15308100
- Tgfb1 (transforming growth factor, beta 1): Tgfb1<tm1N>/Tgfb1<tm1N> PMID:8421714; Tgfb1<tm1Rif>/Tgfb1<tm1Rif> PMID:19022904
- Card11 (caspase recruitment domain family, member 11): Card11<unm>/Card11<unm> PMID:12818157
- Psmb10 (proteasome (prosome, macropain) subunit, beta type 10): Psmb10<Tub6>/Psmb10<Tub6> PMID:29654304
- Wdr1 (WD repeat domain 1): Wdr1<rede>/Wdr1<rede> PMID:12955145
- Tbc1d23 (TBC1 domain family, member 23): Tbc1d23<Gt(BA0556)Wtsi>/Tbc1d23<Gt(BA0556)Wtsi> PMID:22312129
- Gstt2 (glutathione S-transferase, theta 2): Gstt2<em1Rmah>/Gstt2<em1Rmah> PMID:39201633
- Tlr7 (toll-like receptor 7): Tlr7<em2Anu>/Tlr7<em2Anu> PMID:35477763
- Lyz2 (lysozyme 2): Lyz2<tm1.1Graf>/Lyz2<tm1.1Graf> PMID:12411294
- Adm2 (adrenomedullin 2): Adm2<em1Zhan>/Adm2<em1Zhan> PMID:29980671
- Nos2 (nitric oxide synthase 2, inducible): Nos2<tm1Mrl>/Nos2<tm1Mrl> PMID:9886418
- Ccr7 (C-C motif chemokine receptor 7): Ccr7<tm1Rfor>/Ccr7<tm1Rfor> PMID:16473829
- Bcl6 (B cell leukemia/lymphoma 6): Bcl6<tm1Rdf>/Bcl6<tm1Rdf> PMID:9171827; Bcl6<tm2Rdf>/Bcl6<tm2Rdf> PMID:9171827
- Bag4 (BCL2-associated athanogene 4): Bag4<tm1Yeh>/Bag4<tm1Yeh> PMID:12748303
- Mefv (Mediterranean fever): Mefv<tm1Chae>/Mefv<tm1Chae> PMID:12667444; Mefv<tm3.1(MEFV)Chae>/Mefv<tm3.1(MEFV)Chae> PMID:21600797; Mefv<tm4.1(MEFV)Chae>/Mefv<tm4.1(MEFV)Chae> PMID:21600797; 1 more
- Slc33a1 (solute carrier family 33 (acetyl-CoA transporter), member 1): Slc33a1<tm1.1Lpu>/Slc33a1<+> PMID:24828632
- Nlrp3 (NLR family, pyrin domain containing 3): Nlrp3<tm3.1Hhf>/Nlrp3<+> PMID:22558291
- Tnfaip3 (tumor necrosis factor, alpha-induced protein 3): Tnfaip3<tm1Ama>/Tnfaip3<tm1Ama> PMID:11009421
- Il6st (interleukin 6 signal transducer): Il6st<tm1Ard>/Il6st<tm1Ard> PMID:11457894
- Trp53 (transformation related protein 53): Trp53<tm1.2Awbr>/Trp53<tm1.2Awbr> PMID:21411755; Trp53<tm1.2Awbr>/Trp53<+> PMID:21411755
- Clec4a2 (C-type lectin domain family 4, member a2): Clec4a2<tm1.1Cfg>/Clec4a2<tm1.1Cfg> PMID:23118208; Clec4a2<tm1Yiw>/Clec4a2<tm1Yiw> PMID:18204462
- E2f2 (E2F transcription factor 2): E2f2<tm1Zubi>/E2f2<tm1Zubi> PMID:11754817
- Cd276 (CD276 antigen): Cd276<tm1Mak>/Cd276<tm1Mak> PMID:12925852
- Aire (autoimmune regulator): Aire<tm1Mand>/Aire<+> PMID:22490868
- Sell (selectin, lymphocyte): Sell<tm1.1Rpmc>/Sell<tm1.1Rpmc> PMID:28497779
- C5ar2 (complement component 5a receptor 2): C5ar2<tm1Cge>/C5ar2<tm1Cge> PMID:16204243
- Cybb (cytochrome b-245, beta polypeptide): Cybb<tm1Din>/Y PMID:7719350
- Ifih1 (interferon induced with helicase C domain 1): Ifih1<Rgsc422>/Ifih1<+> PMID:24530055
- Fam76b (family with sequence similarity 76, member B): Fam76b<Gt(IST14004H1)Tigm>/Fam76b<Gt(IST14004H1)Tigm> PMID:37643469
- Ppargc1a (peroxisome proliferative activated receptor, gamma, coactivator 1 alpha): Ppargc1a<tm1Brsp>/Ppargc1a<+> PMID:29925537
- Cyba (cytochrome b-245, alpha polypeptide): Cyba<nmf333>/Cyba<nmf333> PMID:18292807
- Prox1 (prospero homeobox 1): Prox1<tm1Gco>/Prox1<+> PMID:16170315
- Osmr (oncostatin M receptor): Osmr<tm1Mtan>/Osmr<tm1Mtan> PMID:24695736
- Fkbp11 (FK506 binding protein 11): Fkbp11<Gt(OST298786)Lex>/Fkbp11<Gt(OST298786)Lex>
- Clca1 (chloride channel accessory 1): Clca1<tm1.1Lex>/Clca1<tm1.1Lex> PMID:16645179
- Flg (filaggrin): Flg<tm1Amag>/Flg<tm1Amag> PMID:25902485
- Ptpn6 (protein tyrosine phosphatase, non-receptor type 6): Ptpn6<m1Btlr>/Ptpn6<m1Btlr>
- Anxa1 (annexin A1): Anxa1<tm1Rjf>/Anxa1<tm1Rjf> PMID:12475898; Anxa1<tm1Rjf>/Anxa1<+> PMID:12475898
- Syt7 (synaptotagmin VII): Syt7<tm1Nan>/Syt7<tm1Nan> PMID:12925704
- Gt(ROSA)26Sor (gene trap ROSA 26, Philippe Soriano): Gt(ROSA)26Sor<tm1.1(Loxl2)Acan>/Gt(ROSA)26Sor<tm1.1(Loxl2)Acan> PMID:25759215
- Sigirr (single immunoglobulin and toll-interleukin 1 receptor (TIR) domain): Sigirr<tm1Lix>/Sigirr<tm1Lix> PMID:12925853
- Mus81 (MUS81 structure-specific endonuclease subunit): Mus81<tm1Esse>/Mus81<+> PMID:25255451
- Cd96 (CD96 antigen): Cd96<tm1.1Mjs>/Cd96<tm1.1Mjs> PMID:24658051
- Itgb2 (integrin beta 2): Itgb2<tm2Bay>/Itgb2<tm2Bay> PMID:9653089
- Ctnnb1 (catenin beta 1): Ctnnb1<tm1(Nfkbia)Rsu>/Ctnnb1<+> PMID:11585809
- Adam29 (a disintegrin and metallopeptidase domain 29): Adam29<em1Otin>/Adam29<em1Otin> PMID:38966569
- F2rl1 (F2R like trypsin receptor 1): F2rl1<tm1Bpd>/F2rl1<tm1Bpd> PMID:15458925
- Nos3 (nitric oxide synthase 3, endothelial cell): Nos3<tm1Unc>/Nos3<tm1Unc> PMID:12562678
- Sik2 (salt inducible kinase 2): Sik2<tm1Lex>/Sik2<tm1Lex> PMID:24898145
- Trim21 (tripartite motif-containing 21): Trim21<tm1Mwah>/Trim21<tm1Mwah> PMID:19635858
- Ccl21a (C-C motif chemokine ligand 21 (serine)): plt/plt PMID:16473829

Phenotype: increased inflammatory response
greater than expected response to injury, infection, or insult
Identifier: MP:0001846
Parent terms: is a abnormal inflammatory response
Child terms with annotated genes: folliculitis (5); ear inflammation (45); eye inflammation (80); heart inflammation (41); intestinal inflammation (195); liver inflammation (153); blood vessel inflammation (19); pancreas inflammation (72); salivary gland inflammation (36); stomach inflammation (31); reproductive system inflammation (19); respiratory system inflammation (212); joint inflammation (132); gallbladder inflammation (3); bile duct inflammation (6); esophageal inflammation (2); peritoneal inflammation (12); thyroid gland inflammation (4); prostate gland inflammation (7); stomatitis (1); lymph node inflammation (12); myositis (23); skin inflammation (108); increased acute inflammation (160); osteomyelitis (8); CNS inflammation (47); lacrimal gland inflammation (17); renal/urinary system inflammation (180); mastitis (3); diaphragmitis (2); enthesitis (2); adipose tissue inflammation (18); tongue inflammation (2); periodontium inflammation (6)
